microRNA set: regulation of double-strand break repair via nonhomologous end joining (GO:2001032)
Species: Mus musculus
Database: miEAA, GO Annotations indirect mature

microRNAs (12):
- mmu-miR-743b-3p
- mmu-miR-124-3p
- mmu-miR-297a-5p
- mmu-miR-743a-3p
- mmu-miR-188-5p
- mmu-miR-129-5p
- mmu-miR-675-3p
- mmu-miR-297c-5p
- mmu-miR-183-5p
- mmu-miR-590-3p
- mmu-miR-297b-5p
- mmu-miR-3471
